Organism: Homo sapiens
Source: MSigDB 2026.2.Hs, GO biological process

Members (94):
MUC4, CHRM1, COPA, WNK3, NPR2, TLR9, ENPP7, ABCG8, KCNQ1, HIP1R, LEP, MUC13, STRAP, ADRA2A, INAVA, CLDN15, SLC5A1, NR1I2, CEL, CHRM5, SLC26A7, VIL1, TMEM237, HRH2, UGCG,
CHRM3, OPRK1, MDK, SERPINA3, F11R, FOLH1, AQP5, MUC2, TIFAB, FGF10, RBP4, SLC46A1, NMU, CYP8B1, GHRL, NEUROG1, NPC1, TFF2, VSIG1, DRD2, PBLD, TLR4, TFF3, HTR4, GHSR,
SLC2A5, SLC35G1, SLC22A5, PLS1, ABCG5, EPB41, SOAT2, NR1H3, NEUROD1, MUC6, SLC4A9, SLC13A2, HSPB1, IL17A, CLDN2, AQP1, NOD2, IL10RA, DCANP1, TFF1, NPSR1, PPP3CA, LDLR, LIMA1, CD36,
OXT, EZR, SLC52A3, PRAP1, NPPC, FABP2, TJP2, HEPH, LPCAT3, STK39, CRACD, AKR1C1, NPC1L1, SCT, HAMP, SOX9, PTGER3, STATH, SLC26A6

Set: GOBP_DIGESTIVE_SYSTEM_PROCESS
digestive system process
Exact source: GO:0022600
